# GUGGAGG

Organism: Gallus gallus
Source: miEAA, miRBase Seed family mature

microRNAs (2):
gga-miR-12257-5p, gga-miR-1706
